Organism: Homo sapiens
Source: Harmonizome dataset DISEASES Text-mining Gene-Disease Association Evidence Scores 2025 (part 2 of 2)
Set type: disease
Association: gene-disease associations from automated text-mining of biomedical literature
Measurement: association by text-mining

Genes, continued:
GCK, NFATC2, PLAA, MGAT5B, AGBL2, CD74, PML, FKBP5, HLA-G, NDE1, SLC25A21, GATA1, SUPT4H1, ATL3, ASGR1, CDKN1B, ATPAF2, IRF4, TAF15, AXIN1, ADAMTS5, CPEB1, FRZB, KRT8, ADI1,
KCNQ2, PRORP, SCN1B, CHM, CASR, PARVB, RNASEH2C, SCN11A, SPTBN2, MT1E, RGPD2, SLC26A3, MPDU1, EDNRA, SHBG, CACNA1H, TLR1, MYH10, TSEN2, USP18, CHIT1, KCNC3, AHSG, SERPINC1, MTERF3,
LIM2, ATXN7L1, PRMT3, OAS3, LTA, ADCY6, ADARB2, IGF2BP1, GPHN, VDAC3, BMPR1A, IFNAR2, NR1H4, PRIMPOL, ALCAM, PACSIN3, RACK1, H1-0, ITGAV, ALG1, HK2, UBE2L3, CYP19A1, PDIA4, NOTCH2,
HMGCS2, KIF21A, KRT5, LAG3, GYS2, RAC2, DNAJA1, MTMR3, FGFBP1, GLDN, MARK2, TUBB6, DNM3, VCAN, RAB8A, F7, HMBS, IL17F, SRPK1, TRAPPC2, WDFY3, CCNF, VAMP2, FAT1, NDUFAF4,
CSTF2, MAP2K6, S100A4, CACNA1E, MYT1L, LIMK1, CASP2, MVK, ADRB3, HPGDS, ADIPOR2, TMSB4X, ALAS2, RAPGEF4, TERF1, CXCL5, VAMP1, TBCE, HMGA1, PQBP1, EEFSEC, CHMP7, MLKL, PDLIM5, AKT1S1,
MYH15, PTPMT1, TRPM7, HLA-DPB1, DNAJC5, DSG1, CCR3, GLI1, CIDEC, CSTB, SARAF, L1CAM, ATP5PO, DCX, CYP27A1, GRIA2, ABCC2, ERCC1, MRPS16, FOXP1, GRIA1, SOD3, NAGLU, CYP7A1, KCNIP4,
ELAVL3, SNRNP200, PADI4, EPB41, IRF8, MYOC, ANO1, ITGA3, SMAD6, BMP6, PRPF31, STXBP1, UGT2B7, RCE1, MTERF4, CD79A, SELENOK, XK, DYRK1A, CD46, PACSIN2, HDAC11, MRPL44, P2RX7, PRRT2,
ITGA2, NGLY1, CD209, ZYX, IBSP, CTSA, ODF1, NLRP1, PAICS, PCBP1, ITGAL, LBX1, SLC25A19, RAB27A, UNC13B, ACR, NTN1, FADD, DLG1, LAP3, COL13A1, TMEM106B, KLK3, PDIA3, TUBB2B,
KHDC1, NEDD4L, ADAMTS13, PLK1, CXCL2, FSD2, TIMM17A, POMP, AMBP, AOC3, OTX2, CASP7, AHR, NSUN3, GNAS, FTO, ADGRG6, WFDC3, AMY2B, CD24, RNASEL, SCD, CACNA2D1, RAB7A, NR4A1,
GCLM, MAPK9, POU3F2, KCNJ18, CFLAR, CRY2, ARSA, NRAS, CD1B, ILF3, CCND2, LY6E, H2BC3, SIRPA, ETS1, CDKN1C, H2BC17, ZC3H14, IL4R, HSF1, TNFSF10, CLDN5, BCL3, SERPINA6, LPA,
LOC102723996, PRELP, VSX2, ANXA7, KAT5, VIP, IFNL1, TXNRD1, KLC3, DGAT2, BIRC2, CNOT1, PLPP3, H2BC9, H2BC13, IGFBP7, NFAT5, TRMT10C, NUMA1, AMY2A, H2BC14, ARHGAP26, LETM1, SRP68, CD1A,
VMA21, SORBS1, WNT2, TDP1, SPI1, H2BW1, H2BW2, LAMB3, HMGCS1, CSPG4, DLAT, TRIM17, H2BC15, B4GALT7, EPHB3, TNFRSF9, CISD2, SERPINA7, OTULIN, HFE, GHRH, ZC4H2, UQCC2, MEPE, CTSG,
TAGLN, ORM1, ENTPD1, CAMK2D, FOXA2, NPM1, ERBB4, FZD7, COA6, CCN1, PSAP, ACAA2, XPA, YWHAZ, CD1E, NAV1, NUCB1, DNAL1, MAPK7, SPRY3, H2BC1, ITGA2B, TYR, TFE3, GDF6,
ERCC6, PFKFB3, CNTN2, MRPS34, PER2, ZNF106, NF2, STMN1, H2BC18, NLGN4X, MAMLD1, PRPF3, ZFP36, AKAP1, ERBB3, SLC9A1, ACSL1, H2BC5, H2BC11, SRRT, SRSF5, PSME3, SERAC1, PCSK5, HSPB9,
NGDN, NR4A2, PHEX, AKT3, STAC, H2BC4, SEC61A1, C1S, LYVE1, PDE6B, TNFRSF8, PRKCD, NEDD8, NDUFB6, FDPS, SLC16A3, C5, BMPR1B, FECH, UBE2D1, PUM2, BSG, SFTPC, IRAK4, RTN2,
LIPC, NFKB2, RAD50, EHD1, ID2, REST, BFSP1, PSME4, SLC25A1, RCAN1, PARVA, ADCY4, SIK1, NR1I2, TAMM41, KRT18, SLIT3, DNASE1, DOCK3, SLC5A7, MYO5B, KLC2, CARS2, EFS, MAP2K3,
NFE2L1, AKAP9, MTMR9, NOVA2, SLC16A4, LRBA, ALG6, TMC1, GATA2, H2BC12, LATS1, PTN, AMY1B, CADM1, DCTN2, CKAP2, CCL22, STBD1, COL5A3, ARRB2, FXYD1, GNAQ, STAU2, PGR, COMT,
NPHS2, SVIP, GRSF1, CSNK2A2, ITPR2, PTPN1, CPSF6, DNASE1L3, PYDC1, NLGN1, ALMS1, GRIN2B, GRIN2A, COQ10B, CFH, KRT19, ATG9A, PRMT6, SLC25A13, TAF1, HBZ, COX17, NIPA1, RBBP4, ZIC4,
MSH2, CENPS, LYN, EPHA4, TXNIP, PIK3R1, CD33, SERPINF2, SLIRP, MAPRE3, GZMM, GRK2, C1R, COL4A4, RETREG1, PLPP2, IFNE, WWP1, ALDH5A1, ATP6V0A2, GGPS1, CA2, CCNB1, NCF4, TRMT5,
THBS2, CAPN7, EXOSC7, PCK1, VPS13D, ARRB1, UBE2B, S100A9, EYA1, SLC16A1, ADCY5, TWIST1, IL6ST, TIMM8A, ASPA, CD200, AIMP2, PICALM, ATRX, HYOU1, EPHA1, UBQLN4, COL11A1, MYB, COL9A1,
PMS2, RPP38, SIAH1, NDUFAF6, KCNB1, ITGA5, DSTN, ITGA1, IFI16, SHMT2, EOMES, SAMD4A, TRIM2, CD22, PRAMEF1, ZNF555, ITK, SNUPN, TIMM44, GAD1, SMCR8, THPO, CHEK2, CSK, ELP3,
SLC7A1, SH2D3C, PCYT1A, DSCAM, PTX3, ABCB11, SRRM2, SF1, NDEL1, SLC25A32, UGT2B15, MYCN, MAP2K2, GCDH, MAPKAP1, IAPP, CCND3, SMG9, SPTLC2, TREX1, UGT1A3, MEOX1, C1QA, TREH, SNTG1,
MERTK, DMP1, CYP21A2, NANS, SNAP29, LTBP3, RCVRN, IREB2, TAF4, CD83, TET2, GRM1, SMURF1, PNKP, METRNL, LCLAT1, PGF, DHCR7, MYO5C, ZEB1, COX14, ADM, LTN1, ADCY8, METRN,
KLHL3, B4GALT1, UBE2N, INHBA, MTPAP, RBX1, MSRB1, OASL, LSM11, NCOA3, AMH, PRDX1, ABCB10, BCL11B, LRP8, CTCFL, WFIKKN2, OAS2, S1PR3, GZMA, CLPB, TNFRSF4, PPP1R15A, FH, NRL,
UBR4, RTEL1, SLC20A2, RAB10, SLC25A37, S100A12, PRDX6, OAT, RPS27A, SQOR, B3GAT2, HOXD13, PMCH, RUVBL2, S1PR2, EXOSC5, DPPA2, P4HA2, PRKCG, KCNJ12, NDUFB7, TNFAIP6, HBS1L, LYST, PCK2,
NDUFB3, RAD52, QRSL1, FLT3, SLC38A2, AICDA, NUP98, UBB, ASS1, CIITA, ESRRB, MTMR4, NRIP1, EIF2AK1, FRMD6, CXCR2, AURKB, TRPM3, DNAJB8, VPS4A, COX7C, MMD2, PANK2, GET3, ABLIM1,
CCL17, NDUFA13, TRIM25, SLC34A1, NGRN, YIPF2, DNAJC10, SORD, ADAT3, GDF7, TNNI3K, SETD2, CDK6, DCP1A, PHKG1, TAB2, SELENOH, CDH23, SHC1, GABPB1, IL23R, OMD, CLN5, CAPN12, ARSL,
HPD, NSFL1C, DBT, EPHB2, CD7, FAM111A, PITPNA, FAM167A, MLH1, CLOCK, GTF2B, MRPL12, PNP, PGM5, NR2F2, HBA2, SORL1, SRPK2, SF3B1, CNR1, NUP107, LRP1, WDR5, PDCD4, DHTKD1,
ZFYVE27, SPART, MYLK4, DLL4, SUZ12, NRTN, CCR1, SMTNL1, SLC22A4, COX7B, PRXL2A, PFN2, THRB, ABCG8, NOLC1, NNT, RNPS1, MSH6, SELENOF, SRRM4, LIMS1, EYS, HAP1, B3GNT2, SFTPB,
CRAT, ATP2B2, ABCG1, SP3, ADRM1, KDM6A, PCCA, LSM10, FERMT2, CALB2, ALG13, NDUFA6, CELF4, AAAS, DDX53, LTBP2, PLA2G2A, ANXA4, FBLN1, FBLN5, EDEM1, PODXL, PTK2B, ANO4, FKBP4,
SH3GLB1, PARD3, APPL1, RAB39B, CACNB2, TNIP1, KMT2A, COL8A2, FASTKD1, XRCC4, PSMD14, SOS1, C1QBP, MAPKAPK2, RHOT2, RNF5, HUWE1, COX20, DNAJC6, RBBP7, ID3, SAMD12, MRM2, PHC3, NUP133,
SLC34A3, ANGPTL2, KCNE3, EHHADH, LDHAL6A, ATP2B4, FGA, CBX1, PCDH11X, H3Y2, ORM2, RAC1, RHD, DOCK1, RARA, CRYBB1, PTCD1, SEPHS2, ANO8, SNRPA1, ADAMTS2, EXT1, RAD21, PGD, NDN,
TMLHE, C19orf12, ACSS2, SPTBN1, TRAF3, LILRB5, RNH1, ELAVL2, RAB4A, SHANK2, CPSF1, MSX1, FKBP10, HNRNPA0, CCAR1, PRDM1, TNFRSF10B, UGCG, LAMC3, PRG4, IFNGR1, KCNA2, ALG3, CLCN2, LCAT,
PCBP2, PMAIP1, MYO9A, PPP1R1B, MITF, PSMB5, IL33R, TRAPPC2L, RPP30, MARCHF6, FDFT1, OXA1L, TUBA8, FLOT1, TDRD3, OPRM1, NEIL1, PDHX, SERPINF1, LDLRAP1, VWA1, MSGN1, PRSS57, LRRC39, SGSH,
CRX, SNAP23, MOV10, NRN1, RRAGC, LDHAL6B, FKBP8, TYRO3, BCKDK, ZAP70, ZBTB16, ACACA, POLDIP3, ALDH18A1, AXIN2, EIF2B5, CTH, LIAS, MTERF2, CDKN2B, CFB, COL9A2, ETF1, LAS1L, ECEL1,
FPGT-TNNI3K, CKMT1A, PTGES3, GRK1, LIG3, IL32, TP53INP2, IL17RA, TUBB4B, RPSA, NR5A1, HMGA2, SNTG2, IKZF1, MX2, NDUFA8, BTD, DDB1, FSIP1, USP7, CTBP1, FOSB, SMTN, PLS1, NOS1AP,
TUBB4A, TFPI, HNRNPLL, RAB3GAP1, TIMP4, TCF7, NEU2, GSTM1, UNC13D, ATR, EEF2K, ID1, FOXM1, FBXO38, EYA4, ANOS1, ARNT, LRP6, P2RY12, OGT, RARG, NDUFA12, IHH, TYROBP, SERF1B,
SOX17, IER3, PMPCA, CLTC, MTMR8, TLR5, UBQLN3, CUX1, EOGT, GBP1, FILIP1, CNN1, IL16, ATP5PF, CDH13, MYL12A, KCNE2, ICOSLG, SF3B2, ILF2, NLGN3, PSMD2, PRDX2, CLCN5, LRSAM1,
P4HA1, PNPLA3, SMARCA5, ATP2B1, CLK1, WDR77, STX4, KDM6B, FLG, NDUFB10, KDSR, TK1, SLC25A23, NDUFB4, NUP155, KLRG1, SCAI, PTCD3, TBR1, CILP, NPR1, BTRC, CCNA1, EDA2R, CLPX,
C1QB, MAMSTR, ESCO2, ATP5ME, PDK2, EXT2, TKT, SLC25A28, CRYGD, UGT1A9, ZEB2, SRI, TSC1, CLN8, RPS6KA3, VAMP8, ADAMTS3, VMA12, SLC2A3, BICDL1, PTGDS, PTGER4, DLD, SIN3A, VPS72,
FKBP6, WDR1, HSD17B4, GALNT3, FA2H, FOXL2, CHRD, TRAPPC9, STAB2, FGF19, KCTD7, ERLIN2, NDUFA2, SFXN4, LAMC2, TBX3, TMEM65, EDNRB, COMMD3-BMI1, COL8A1, KLRK1, CRY1, SELENOI, POLR1A, CA4,
PHKA2, PIP5K1C, CALU, JARID2, FGG, CD244, PDGFA, BET1, ABCC6, LIPA, SCN4B, PLA2G4A, PTBP3, YOD1, ACACB, NID2, RIMS1, VAC14, TGFBI, HOMER3, VMA22, ARF6, CUL7, CHEK1, TECPR2,
NKX2-2, BMI1, CYP1A1, SLURP1, FLG2, ABCG5, COA5, XRN2, UGT2B17, DLL3, FTH1, ASL, MMACHC, SLAMF1, DUSP6, CDON, EXOSC4, C5AR1, FTSJ1, VPS13B, TNFRSF21, GADD45GIP1, MYL5, RPUSD2, TCF7L2,
DNER, CNGA1, SMPD2, PCSK1, EXOSC1, DHX36, FBXO7, SPRY2, PRPH2, HCAR2, PCF11, COPA, ANKLE2, ATOX1, TIMM22, NR0B2, PNPLA1, SATB2, PTCH1, NLGN2, MAGOH, DPYD, TBX18, OSBP, MTMR7,
HERC5, P2RX2, GRIN1, SHOX, COX18, HBA1, SRP14, TOP3A, ZBTB20, UBE2D2, COX11, IKBKE, FOLR1, NDUFAB1, IFNGR2, ADD3, SGPL1, GLRX2, KCNC1, SLC7A5, LCP1, APOA5, STX5, CRLS1, SETDB1,
ROCK2, PLCG2, CPSF3, ENAH, MAN2C1, AASDH, ESCO1, GRPEL1, TKTL1, MSRB2, SUPV3L1, MYO15A, MTIF2, ALG11, NLRP12, ATOH1, RPL3L, COL10A1, CLDN1, SUMO4, PSME2, NR4A1AS, KLC4, AP1S2, CUBN,
PAX4, IGLON5, TRIB3, TMEM214, CYLD, IL15RA, CHD8, DSG3, SRXN1, SLC39A13, APOBEC3G, SIM1, MTREX, ABCE1, PGAM1, PDLIM7, UBE2E1, LIFR, CLTCL1, TPK1, PMPCB, PCCB, GJB6, SYNPO, S100A10,
CAPN15, NKX6-2, SHARPIN, CDH11, NSUN2, ERAL1, PRAMEF2, COA3, PERM1, TP53INP1, CHD1, BUB1B, KIFAP3, USP30, SPTLC3, MAGOHB, SLC22A7, MSI1, PYCARD, NUP88, ALG12, TPR, DNAJA3, NBPF19, UGT2A2,
SLC17A6, TCF21, TCF15, MED13, HMGCL, IFIT2, ERCC8, DEXI, NPL, RBM5, IMPDH2, USP9X, EDC3, MAP7, TNFSF4, UBA7, FBXW7, LEF1, SYNGAP1, TSLP, ACKR2, PADI2, PRDX5, NMNAT3, MDM4,
CHGA, UGT1A5, TNFRSF18, SPAG4, PNLIP, UGT2B10, SCN3A, SAMM50, ECSIT, GJA3, CAPN11, ATP5F1E, CLMN, ALG2, PFKL, PTPRZ1, ALDH2, HRC, JUND, ADAMTS1, FGD4, GALNS, BDH1, DDX39B, SLC5A3,
SLC25A24, KIAA0319, UGT2B28, RARS1, PCDH15, PRPF6, HIPK3, CORO1C, CCT5, LIPG, HNF1B, NAXE, JMJD6, PAFAH1B1, TOP2B, METTL3, SF3B4, CYP24A1, ITSN1, TRAF2, MID1, MRTFB, HOXA11, DNMT3L, TIMM29,
CFP, ABI2, MARCKS, NAT10, PTS, KLF5, DDHD1, GDAP1L1, ANKZF1, PRKAB1, PAX2, RCOR1, VMP1, MYLK3, KLF6, BIRC3, PAX5, TKTL2, CLIP1, SNAPIN, BLOC1S1, MDFIC, ATP5MC1, MRPS5, SCRIB,
ANKRD55, PLXND1, IGFBP6, GTPBP2, SHPK, PPP1CA, MICOS10, TGS1, PDP2, DOCK8, UGT2B11, MST1R, SOX3, RAD23B, GJD4, TRAPPC1, CRYBB2, PKD2, IL10RA, KIF1C, CD99, P2RY2, CDK9, NUP35, NFIA,
PYY, NCOA2, MC3R, DNAJC13, CCL23, DBN1, PRKAA1, YTHDC1, ENPP1, TRADD, TRPM8, CALD1, RBBP8, COASY, MTFP1, IL21R, EIF4G2, CRYZ, PUS10, CD247, CLIC2, RECQL4, BCKDHA, COX6C, CRYBB3,
LIG1, DUSP10, UGT2A3, NELFCD, UGT2B4, KMT5B, CNTLN, SETD7, FOXN1, PLOD2, BTN1A1, DMTN, PPEF1, DKK2, PRKCQ, RPL27, ATP5F1D, SELENOO, PLA2G7, TIGIT, APOL1, VAMP7, PACS2, HLA-DRA, PDK3,
GRIK2, ATP1A4, BST1, PDCD6IP, USP8, NAXD, TLL2, MORC1, GRIP1, COA7, UGP2, MUSTN1, HK1, FOXRED1, CIB1, HOXB4, PSMF1, AP3D1, MEX3D, ANO9, CMA1, TRIM5, AK2, PURB, SNPH,
NR1H3, SRP9, SLC1A5, GPC1, ZFHX3, FOXP2, PUM1, SEC13, NDRG1, PRKCZ, SLC66A1, ATL2, IGDCC3, MYCL, PRKAA2, RAB1A, JUNB, ZNF77, NKX6-1, IRGM, PTGES, PPP3R1, POLA1, FTL, GPNMB,
TOP2A, DUSP12, CXCL16, SUOX, PRRX1, MAP4K4, SESN3, CD3E, ALDH1A2, WWTR1, TNFRSF17, NDUFA10, RAB27B, MRI1, RORA, SPN, PRODH, CUL4A, SELPLG, PANK1, SELENOV, PTRH2, SLC52A1, KRT7, NUDT15,
HAS2, SDHAF2, IFNL3, ADD2, RCC1L, TCERG1, BEAN1, APC, SKP2, MAN2B1, EGLN1, ABCC1, KLHL24, CNTFR, ASB2, WDR62, BCAN, DIS3, PNN, ATG4A, CTNNAL1, TGFBR3, DVL1, PDPK1, MKNK2,
RXRA, ATP1A1, PHKG2, CACNA1G, KCND2, TPP2, STIP1, HES5, GTF2I, OLR1, PISD, SUGP2, PET100, GOLGB1, VTI1B, POLR1D, CNDP1, IL2RB, VPS26A, SLC26A4, ADORA2A, P2RX3, SLC47A1, WDR41, SNAI2,
FKBP2, UBA6, CYP17A1, GGT1, PPP1CB, SNU13, EPHA2, PSMA1, DNAJB5, NDUFB9, UBE2H, UBE2A, SCARA5, TFF3, SFRP2, DVL2, PCYT2, RB1, PPP1R3C, FGGY, NUP205, H2AZ1, FAM149A, EPOR, STT3A,
DEK, KRT10, CIRBP, SLC39A4, PLAUR, GATAD1, VAV1, CHMP1A, PREPL, DPYSL2, TUB, BCAR1, SOX5, GBP2, DCK, PSMG2, ICAM3, AXL, RHOB, SERPINE2, FAP, FGB, UBD, SPHK2, NRXN3,
MN1, CUL4B, COX7A2, GDF10, HTR2A, PSTPIP1, SNX14, SF3B3, SLC6A4, CAPN14, CAPN13, TXNRD3, ACSS1, MLYCD, ERCC2, KCNK3, SLCO1C1, AOX1, MEOX2, PPP1CC, SAG, NEURL2, AGXT, KLHL1, F2R,
PPL, PPP1R12A, CSTF3, POFUT1, GNAL, TRA2A, ATP6AP1, MYL10, HAO1, CCN3, EPCAM, TRPV3, MLXIPL, NTSR1, SLC19A2, KLKB1, SLC25A10, TUBA3D, DEPDC5, MAP4, SLC25A51, MRPS27, SMOX, MANF, GPIHBP1,
RBM14, ADCY9, TBCD, S100A8, NSUN4, VCPKMT, PPRC1, XPNPEP3, GPD1L, GYPA, TIRAP, PLIN3, NTRK3, KLF10, RPL11, SPRTN, ODC1, RPL4, BANK1, SP8, EIF1, RTN4IP1, PRKAB2, CELF3, FASTKD3,
HEYL, CXCR1, NUP160, ATAD3A, MPI, NUP50, AACS, ZRSR2, PRKCB, LCE2D, ABCD1, ALOX15, TMEM26, HIBCH, BCL2L13, GNLY, ASH2L, CNMD, MGA, PPA2, HTATIP2, TRIM22, MEF2B, RTL1, CRTAP,
GCGR, ARIH1, GAST, HTATSF1, SLC17A5, ALKBH1, DRD1, NDUFB5, ATG4D, SLPI, SCN3B, DNASE2, NEU1, TNFRSF13B, YBX3, HNMT, SLIT2, HTR1A, NRM, TRAPPC12, EFTUD2, CHAC1, PSMA6, MICAL1, PITPNM1,
BCKDHB, ARX, LMX1B, RPL7, SETD1A, RNASE1, ZNF746, CAPRIN1, BDP1, ACADSB, CMTM1, SLC25A15, PNPLA7, WNT16, COPS5, SLIT1, CRBN, ADK, NKX2-1, MIPEP, RPL10A, XRCC1, ABCA3, APLP2, S100A11,
PKD1, CACNB4, TAF11, TRPC5, TUBA1C, RIC8B, RPL5, AKIRIN1, PDE10A, SDCBP, DPP10, RAN, PRKRA, ACAD8, CACNG1, ASIC3, FASTKD5, PDP1, TRPM6, FOXO6, HLA-DRB5, CRK, PPP2CA, ATP5PB, SLC37A4,
ABCC4, MYO6, BAK1, HTRA1, CYFIP2, TRIM3, TIGAR, ATG4C, FABP5, CDC6, RRAGA, CLRN1, GRIK5, RENBP, PIGA, KCNT1, TCF20, TACR1, NIPBL, CASC3, CHAD, TOR1B, CNR2, NALCN, RAP2B,
PROX1, ELOVL4, TCIRG1, SMURF2, RBM3, ASPM, CELF6, PEX5, COG8, DIAPH1, PFKP, BCL2L2, NNMT, EGLN2, LMCD1, RNASE3, VEGFC, GTPBP4, ERI1, DBR1, CDC5L, SLC30A10, SQLE, HLA-DPA1, CD151,
P3H1, ZIC1, STARD7, ALOX5, ZFP42, CXADR, SFRP1, TDO2, EHBP1L1, FDX1, UBE2E3, F13A1, ATF2, HTR7, SLC10A1, PARVG, KCNN4, SRA1, CHIA, NME2, PGAM4, PLB1, ACSL4, ANO7, DUSP5,
WNT10B, CTSH, KIF3A, AHCTF1, DKK3, PLSCR3, FGF14, IGF2BP2, SMARCD1, MESP1, DYNLL1, GP1BA, EIF5, NCBP2, NPPC, FRAS1, HAPLN1, TMEM38B, SH2D1A, RRAD, QTRT1, NHP2, PHOX2A, UBE2J1, INPP4A,
SP6, PRMT8, WNT11, ITGAE, USP15, APLNR, LTBR, MSI2, CYP1B1, DLX5, IL19, TST, SMO, BBC3, SLC12A2, LPCAT3, SMPD4, YWHAE, PRKAR1A, NR4A3, GTPBP1, TRPV6, VPS18, FABP1, ATP6V1A,
CES1, SLC11A2, AIMP1, SAFB, ARFGEF2, CLCN7, FOXK1, MYCBP2, PITRM1, TERF2, MED12, DNAJC7, TMCO1, CSTF2T, STRN3, STOM, NCOA1, PIK3R2, PF4V1, PMVK, ACIN1, LSM1, PROCR, IGFALS, PAMR1,
TGM6, INPP5B, PMS1, TWIST2, HFM1, STK4, RPS18, NSF, UQCR11, GSTP1, PPP1R9B, TINF2, ST3GAL5, GCH1, DBH, SLC30A8, DPP7, FUT2, CARNS1, TCF12, CD180, CNP, CDC34, RFX1, COL11A2,
PRPF4, ADH5, KCNJ5, MAP1LC3C, TIMM13, CNTN4, ATP5MG, DAPK1, TBCK, RAB3A, GJC2, PLOD3, EPN2, CIB2, DNAJB9, SLC18A2, RIPK2, EMP1, CTBP2, PPP1R3A, S100A6, LRTOMT, RRBP1, CLINT1, IMMP2L,
AQP7, TCP1, RBM10, CFD, GP6, EIF3B, FAF1, DSPP, PYCR1, BST2, FHOD3, ITCH, CHRM3, CREB3, FLT4, CT47A4, UMOD, NOX3, EDN3, CACNA1F, VPS11, STX1A, GFRA1, RFK, MLN,
EDC4, MEN1, NR2E3, ARF3, RNASET2, AQP3, TGM1, SNX9, GAS1, SLC9A7, KIRREL1, TRDMT1, STAG1, EFNB2, DOT1L, NUTF2, ATP5PD, PDPN, TUG1, AGBL1, MDK, KDM4C, KLF1, FEZF2, GREM1,
WNK1, ARPC1B, VANGL2, IFITM1, CDC42BPG, STX1B, MPC1, P2RX4, CNGB3, HTR2C, RORC, RALA, CBL, DNAJC3, PEX6, TAB1, SMPD3, LOXHD1, CCL26, CITED2, SYNJ2, MTIF3, HDAC10, RCC1, ICAM2,
LATS2, CSNK1D, AVPR2, NCAN, SF3A1, CWC22, DNAJC11, GRB10, PNKD, PCOLCE, TYMS, MMP16, ABCA7, DNAJB11, NCBP1, BTLA, CRACR2A, RPS3, NFYA, CASP4, PAK1, LMX1A, SULT1C4, VEGFB, CYP11B2,
COL4A6, MORF4L1, RPS2, RBM14-RBM4, NOTCH4, ASCC2, HOXA7, GP2, PGM3, RNASE2, ZNF239, SOX11, KLRC1, TRIP10, MSRA, PSMD3, GPD1, PFKFB4, CRMP1, GJA8, GAS2, UBE2E2, BLM, PDX1, CHST10,
VPS29, TMEM120A, SLC12A3, RNF2, IVD, HPGD, TUBB1, ISG20, PTPRS, NEUROG1, NCS1, KIF2A, MCOLN2, RAB3GAP2, YWHAG, DNAH5, SENP1, PLCG1, RPL19, SLC9A6, KAT6B, SLC7A11, MRM3, IFI35, APOM,
FAF2, CSRP1, AQP2, FOLR2, HOMER2, LRPAP1, UQCR10, SULT1C3, UGGT1, DNAJA2, ASPG, LBP, NOL3, HINT1, RRAGD, IL1R2, ADD1, PTH1R, CPS1, TUBA1B, MOBP, DSE, ARHGEF6, CYP11B1, UQCC3,
HEY2, AHNAK2, PLSCR1, SLC8A3, NOD1, PARP2, SLC25A18, CXCL14, ZNF687, RPS29, AQP1, PIAS1, EGLN3, SP4, PSTK, SENP3, ROBO1, SPSB1, KDM4A, CSN3, KCNQ4, CYP2A6, TOMM7, COL25A1, ROBO2,
PRR20A, WIPF1, CCL13, PRMT2, IGFBP4, MBOAT4, HLA-E, UBR1, NCK1, SLC39A8, KLRD1, SLC12A6, NDUFV3, HVCN1, MTRF1L, CDX2, PCM1, NOX5, GIT2, SMC3, ZIC2, PSPH, RPS23, SEL1L, SHOC2,
WFIKKN1, MAPK8IP3, MADCAM1, MAP3K4, ETV4, TBC1D15, CSF3R, PAPPA, UBR5, PRELID1, NDUFB2, KCNJ6, ST14, GOLGA1, ATP6AP2, SLC25A14, C1QC, F11R, PDE4D, ATP23, GADD45B, UBE2D3, NUP54, TRIM36, POU2F3,
DNAJC30, ERO1A, ACOX3, IL18BP, KLHL20, CENPV, ARHGEF25, LGR5, NHEJ1, TMEM47, FKBP1C, CCL24, SLC27A2, ARHGEF28, CNN3, BBS1, ADGRL3, RAD51B, UQCRH, FARSB, ACAT1, IFITM3, VEGFD, HOXA9, TEAD4,
PSMD8, NPIPA1, RAF1, SLC6A5, LTB, CD2AP, APLP1, PDYN, RPS19, ELOVL3, CCN6, GADD45G, LZTR1, BTNL9, TRAF1, CNN2, ENTPD8, MLF1, NUBP1, RUNX3, TIMM21, DARS1, FUBP1, RTN4R, EPHX2,
RHOQ, WDR33, BDKRB2, PVR, ESRP1, KERA, NDUFAF3, MCOLN3, ASCC3, GUCY2D, BIRC6, IL31RA, RAB35, PI4KB, DCTN4, KLHL7, REV3L, FZD4, CDK5RAP2, EFNB1, PSMB6, MAGEL2, UBE2G1, PLCE1, CXXC1,
RASD2, TMEM254, SMARCC1, CKAP4, KANK1, RARRES2, SMARCB1, CLCN3, NXT1, SCAF4, APCS, CCNG1, IFNL2, TENT2, OSGEPL1, RBSN, IPO9, NDUFS5, SLC25A17, IDH3A, SLC22A1, MPHOSPH8, RARB, UBXN4, MYZAP,
CPEB4, SLC31A2, PROK2, CD99L2, PLA2R1, SBDS, TRMT61B, RBM15, PRDX4, DGKQ, FOLH1, MMP23B, VAMP3, SIX2, MTHFD1, RPS14, GOT1, COL24A1, ATP5F1C, SLC17A8, MAML2, PAM16, PDE3B, CARTPT, ROBO3,
TOLLIP, BAG5, TUBG1, DPPA4, HLCS, ENTPD3, CHMP2A, PGM2, TIE1, CA6, FBLN2, TAOK1, CLDN7, STXBP2, GLI3, C3AR1

Gene list: Myopathy
A muscular disease in which the muscle fibers do not function resulting in muscular weakness. (Experimental Factor Ontology, EFO_0004145)
